Organism: Homo sapiens
Source: Enrichr library Azimuth Cell Types 2021
Set type: marker genes of a cell type
Resource: https://azimuth.hubmapconsortium.org/

Genes (10):
IGLC2, IGLC3, MS4A1, BLK, IGHA2, BANK1, TNFRSF13C, LINC01781, TNFRSF13B, COCH

Gene list: Memory B Cell, Lambda Light Chain CL0000787
